Disease: sideroblastic anemia 3
Species: Homo sapiens
Database: GenCC gene-disease validity submissions
Identifier: MONDO:0014804

Genes (1):
- GLRX5 (glutaredoxin 5): strong (autosomal recessive, Genomics England PanelApp); strong (autosomal recessive, Labcorp Genetics (formerly Invitae)) PMID:17485548 PMID:24334290; supportive (autosomal recessive, Orphanet) PMID:17485548; strong (autosomal recessive, PanelApp Australia)
